Organism: Schizosaccharomyces pombe
Source: PomBase single-locus phenotype annotations

Genes whose perturbation gives this phenotype (5):
- lem2 (LEM domain nuclear inner membrane protein Heh1/Lem2): lem2delta (deletion, Western blot assay) PMID:26746798
- tor1 (TORC2 serine/threonine protein kinase Tor1): tor1delta (deletion, Western blot assay) PMID:19546237
- ssb3 (DNA replication factor A subunit Ssb3): ssb3delta (deletion, Electrophoretic mobility shift assay data) PMID:37200372; ssb3delta (deletion, Western blot assay) PMID:20885790
- ssb1 (DNA replication factor A subunit Ssb1): ssb1-R339H (amino_acid_mutation, Not assayed or wild type, Electrophoretic mobility shift assay data) PMID:37200372; ssb1-1 (amino_acid_mutation, Not assayed or wild type, Electrophoretic mobility shift assay data) PMID:37200372
- cds1 (replication checkpoint kinase cds1): cds1-T328A (amino_acid_mutation, Not assayed or wild type, Western blot assay) PMID:19357077; cds1-T332A (amino_acid_mutation, Not assayed or wild type, Western blot assay) PMID:19357077; cds1-Y352F (amino_acid_mutation, Not assayed or wild type, Western blot assay) PMID:19357077; 2 more

Phenotype: normal protein phosphorylation during cellular response to DNA damage
A cellular process phenotype observed in the vegetative growth phase of the life cycle in which the phosphorylation of one or more specific proteins is normal (i.e. indistinguishable from wild type) during a cellular response to a DNA damage stimulus.
Identifier: FYPO:0002899
Synonyms: normal protein phosphorylation during cellular response to DNA damage during vegetative growth
Parent terms: is a normal protein phosphorylation during vegetative growth
